Gene set: POLE4 human tf ARCHS4 coexpression
Species: Homo sapiens
Database: Enrichr library ARCHS4 TFs Coexp
Set type: genes whose expression correlates most with the named gene across public RNA-seq samples
Resource: http://amp.pharm.mssm.edu/archs4

Genes (299):
NUDCD2, RAET1E, GLRX2, COX6A1, MIF, MYL12B, COX4I1, ROMO1, JTB, GLI1, TFPT, PARK7, RSBN1L, RNASEH2C, JAGN1, BOLA2B, TMED9, ITPA, RP11-365F18.1, NUDT8, TIMM8A, LAMTOR2, STRA13, DUT, NDUFA11,
CISD3, CIB1, RPS19BP1, TMEM147, COX6B1, NOL7, MRPL53, RFC4, NME1, CD63, UQCR11, PTPMT1, LRFN3, RABAC1, MRPL14, WDR83OS, BTD, NDUFAB1, FAM174C, CYC1, RBM42, TMEM11, TOMM6, EIF4EBP1, POP7,
EIF6, ADRM1, TRAPPC5, POLR2E, CSNK2B, AC012314.1, TMEM258, APRT, RC3H2, ALOX5AP, MRPS12, RPL26L1, PLTP, AURKAIP1, RANBP1, PIN1, TIMMDC1, NME3, MRPS15, FIBP, MRPS24, TMEM134, SIVA1, FIS1, LGALS3,
TXNDC17, SNRPB, CHLSN, NME2, PTGDR, TMEM187, AC012314.3, PHB1, TMUB1, C1QBP, RPL36, TSPO, RP11-788M5.3, RTRAF, TIMM13, MZT2B, P2RY11, COMMD4, SEC61B, MRPL11, S100A10, BOLA2, SNX8, CD320, ATP5MC1,
CCDC124, LSM7, NDUFB6, RPS9, MRPL23, ELP5, MRPL36, MICOS13, MRPL57, ATP5F1D, ADISSP, BCAP31, C19orf53, RPL27, STOML2, TIMM10, TMA7, POMP, UQCR10, POLD2, SSNA1, COMT, H2AJ, COX8A, UQCC5,
KGD4, PSMB7, PSMB6, OTUB1, EEF1D, TOR1A, AC012314.4, MRPL20, PFDN2, DYNC2I2, NENF, IMP3, RPL35, ITPK1, IGFBP6, CAVIN3, SNRPC, NDUFB2, PRPF40A, GADD45GIP1, SLC25A32, MRPL21, COPE, WDR18, PRELID1,
TUFM, UPP1, POLR2L, SCAND1, FXR2, DTYMK, SERF2, GNG5, AC012314.2, ATP5PF, HAX1, NDUFS5, MRPL12, RPLP2, CSNK1D, ZXDC, NHP2, NDUFB10, ATP5MF, AL928654.7, RPL24, RPS19, SMARCE1P2, RPL22, SNRPD2,
PSMA7, PPP1R14B, PPIB, GP5, HSCB, MRPL28, RPLP1, MT2A, POLR2J, RCE1, NAA38, SLC39A4, RPS10, TSSC4, NCBP2AS2, LSM3, RAD23A, DCTPP1, PET100, UQCRQ, POLD4, ANAPC11, COX5B, NTMT1, RRAS,
EMP3, ATP5PO, DDT, AP2S1, TOMM22, BRK1, ATP6V1F, RPS15, DHRS4, CBX7, ATOX1, EXOSC4, CHCHD2, TSPAN32, ZNRD2, CTC-479C5.12, JOSD2, MRPS34, ZNF593, PSMB2, RPL8, TIMM8B, RPL32, FDX2, CISD1,
S100A13, NDUFS8, GALK1, COX5A, SH3BGRL3, MRPL2, GTF2IP11, METTL26, SF3B5, CTD-3214H19.4, DGCR6L, NDUFB7, PPIA, PSMD8, ATP5MJ, VAMP5, BAD, CCDC85B, AC012314.5, RPS28, HCFC1R1, PEX14, AUP1, ELOC, MRPL27,
UBA52, LAGE3, IL10RB, DMAC1, EDF1, HINT1, RHOC, NDUFS6, ZNF689, CKS1B, HSD17B10, PSMA5, DAD1, SELENOM, GSTO1, RBX1, COPS6, TXN, TRAPPC2L, CENPM, BOLA3, SELENOH, MRPL41, PTRH1, LSM4,
TRMT112, MRPL24, ATP5F1E, UBE2V2, PHLDA2, NAXE, OAZ1, MRPL17, EIF3I, MRPL52, SNU13, BABAM1, SURF1, DRC2, AC012314.6, TOMM7, PHPT1, LAMTOR1, DRAP1, NDUFB9, ECI1, GPX4, SDF2L1, BRMS1
